Central retinal vessel vascular tortuosity
Homo sapiens, Enrichr library DisGeNET

Set type: genes associated with a disease
Resource: https://www.disgenet.org

Genes (9):
- MT-ND5 (mitochondrially encoded NADH dehydrogenase 5)
- MT-ND1 (mitochondrially encoded NADH dehydrogenase 1)
- MT-CYB (mitochondrially encoded cytochrome b)
- MT-CO3 (mitochondrially encoded cytochrome c oxidase III)
- MT-ND6 (mitochondrially encoded NADH dehydrogenase 6)
- MT-ND4 (mitochondrially encoded NADH dehydrogenase 4)
- MT-ATP6 (mitochondrially encoded ATP synthase 6)
- MT-ND2 (mitochondrially encoded NADH dehydrogenase 2)
- MT-ND4L (mitochondrially encoded NADH 4L dehydrogenase)
